GO term: L-alanine:glyoxylate transaminase activity
Species: Drosophila melanogaster
Database: Gene Ontology annotations
Description: Catalysis of the reaction: L-alanine + glyoxylate = pyruvate + glycine.
Identifier: GO:0008453
Synonyms: alanine-glyoxylate aminotransferase activity; alanine-glyoxylate transaminase activity
Parent terms: is a L-alanine:oxo-acid transaminase activity
Aspect: molecular function
Evidence codes: IBA biological aspect of ancestor; IDA direct assay; IEA electronic annotation; ISS sequence or structural similarity

Genes annotated directly (2):
- CG11241 (uncharacterized protein): enables, IEA; ISS; IBA
- Agxt (Alanine-glyoxylate aminotransferase): enables, IDA PMID:12220660; IEA; IBA
